# dendritic cell migration

Organism: Homo sapiens
Source: Harmonizome dataset GO Biological Process Annotations 2023
Set type: biological process
Association: gene-biological process associations from curated gene annotations
Measurement: association by literature curation

The movement of a dendritic cell within or between different tissues and organs of the body. (Gene Ontology, GO_0036336)

Genes (19):
- ALOX5 (arachidonate 5-lipoxygenase)
- ASB2 (ankyrin repeat and SOCS box containing 2)
- CCL19 (C-C motif chemokine ligand 19)
- CCL21 (C-C motif chemokine ligand 21)
- CCL5 (C-C motif chemokine ligand 5)
- CCR1 (C-C motif chemokine receptor 1)
- CCR2 (C-C motif chemokine receptor 2)
- CCR5 (C-C motif chemokine receptor 5)
- CCR6 (C-C motif chemokine receptor 6)
- CCR7 (C-C motif chemokine receptor 7)
- CLU (clusterin)
- CXCR1 (C-X-C motif chemokine receptor 1)
- CXCR2 (C-X-C motif chemokine receptor 2)
- CXCR4 (C-X-C motif chemokine receptor 4)
- EPS8 (EGFR pathway substrate 8, signaling adaptor)
- GPR183 (G protein-coupled receptor 183)
- HMGB1 (high mobility group box 1)
- PIK3CG (phosphatidylinositol-4,5-bisphosphate 3-kinase catalytic subunit gamma)
- TRPM4 (transient receptor potential cation channel subfamily M member 4)

Link: http://amigo.geneontology.org/amigo/term/GO_0036336
